ZNF721 (zinc finger protein 721)
Homo sapiens, ChEA3 tissue library, hematopoietic

Content: genes co-expressed with the factor in samples of this tissue

Co-expressed genes (300):
RP11-544H14.1, RP11-472I20.6, CCDC121, PSMD12P1, RP11-49K24.5, PDE3A, SPDYE2, RP11-684B2.3, VPS39, PHB1P2, TBC1D19, TIGD3, RP11-637O19.3, ANKRD61, AC005477.1, RP4-682C21.2, UNC13B, RP5-996D20.3, RP11-263K4.1, CLPB, AL022578.1, SMIM43, HSP90AA1, GPAM, GPR156,
RP5-877J2.1, VSX2, RP11-144O23.8, TOM1L2, ENO1P3, FNDC7, RP11-479F13.1, RP11-790I12.3, RP4-612C19.2, TMPRSS11A, RP11-167P23.4, SOX12, RP11-551G24.2, COX6B1P5, IMPA1P1, LA16C-13E4.3, PRPF38AP2, NRBF2P1, ZDHHC9, RPL7P28, ALG3, RP11-726G1.1, IL6RP1, WSB2, RPL18P10,
AC010733.5, IGHD2-15, RP3-509L4.3, MPIG6B, ATP6V1G1P6, DPY19L1P2, EIF4A1P13, PPP2R3C, DSTYK, C5orf22, ZRSR2P1, CABP7, SCFD2, ANKRD28, ZNF181, ARHGAP8, BORA, RPL27P12, ABHD4, ZNF559, RIMOC1, AC073465.1, RP5-864K19.6, ARHGAP18, FRMD8P1,
MYOM1, PSME4, OGN, BRD7P5, COQ9, RP11-253I19.4, RPL5P34, MED12L, PER2, YAE1, CRACR2A, ACTR8, XPO6, RP11-72I2.1, SULT1A4, SETP11, PIGM, RP3-391O22.1, HARS2, FOXK2, FBXW8, ZNF573, LCOR, USP26, DENND6A,
SLC25A33, RRAGB, GCNA, AC125232.1, NUP107, SLC10A5P1, TAS2R64P, ACP6, PIAS2, TMEM33, USP36, LTV1, P2RY12, PFDN1, NRBF2, DAAM1, UBOX5, GAS2, SHANK2, LRRFIP2, ACVR2A, EEF1A1P32, AC006116.20, HELZ, VWC2,
AC019181.3, AQP11, CAPN14, PTMAP1, MKKS, RP11-720N19.1, INTS7, RPGR, KIFAP3, ARFGAP2, TP53BP1, HAAO, H2AZP4, RNF150, RP11-583F2.6, MLECP1, CISD1, TRIM50, RP11-151H2.1, FXN, EIF2S2P5, NDUFS1, PTCD3, DNAJB14, IPO9,
TTC9B, ZNF479, EEF1AKMT1, AMBN, PIP4K2A, HMGB1P14, SEPTIN14P19, RP3-476K8.4, RP11-16E23.4, PPP2R2C, RP11-974F13.1, BROX, KRAS, SLC38A2, DOCK5, PRAMEF17, RP11-356I18.1, XKR8, RP11-430L17.1, ZNF195, ORC5, CD84, RP11-764I5.1, VPS50, RP11-348H3.2,
SLC9A9, RP11-270M14.1, LGALSL, ENAM, VWF, MYBPC2, CCDC50, FAM163A, TFAMP1, COX5BP6, LANCL3, HSPE1P16, BARD1, SLC30A7, PTGR2, CCT4P2, MEMO1P1, SLC25A14, ATG10, CYCSP23, RPE, SPMIP11, ANAPC1P1, RBPMS2, FBXO28,
MORF4L2, OR56B2, LRRC75A, LSM12, CTD-2309H9.4, USP12PX, EEF1E1, SOX10, GPRC5C, SKP1, RPF2, RPL17P40, XRRA1, CTD-2108O9.4, KIT, Z97634.3, DSCC1, DTD2, CSNK1A1, GPR171, ABCA11P, SERINC3, C1GALT1P2, SOX5, PLXDC2,
RP4-612C19.1, RTCA, FABP5P3, GRM1, PARVB, MTERF3, NKIRAS2, TLK1, C1orf50, RECQL5, AF196972.4, CDKN3, ARV1, PTDSS2, XTBD1P2, BOLA3P3, ZMAT5, TOR1AIP2, RP11-302K17.4, PRORSD1P, CUL2, AK8, ZNF780A, LDHAP1, NOP58,
DAPL1, SINHCAFP2, ARFIP1, AC093724.2, C1orf56, MEIS1, PSMB4, CPNE8, TMEM126B, GNAZ, PRR5-ARHGAP8, TMEM87A, RP11-446P9.1, ACVR1C, RPSAP20, GSTA9P, TSG101, SYPL1, UBN2, RO60, YBX1P9, CDON, NPHS1, DYDC2, BNIP3P7,
ETF1P3, NMI, TNNC2, TMPOP2, CCDC40, PRORP, ARHGAP1, RPL10AP5, COPB1, SH3YL1, IFT74, TMX2, TPI1, FAM156B, STAM2, C1orf174, LLNLF-173C4.2, UTP20, ZNF350, QTMAN, MIER1, MAGT1, CTD-3006G17.2, METRN, AGO1
